Organism: Homo sapiens
Source: Enrichr library DisGeNET
Set type: genes associated with a disease
Resource: https://www.disgenet.org

Genes (311):
IRF1, CD59, PML, CCR4, TRDC, ANXA11, HT, TJP1, TRDD3, SLC3A2, ATG16L1, DEFB103A, MYNN, GNA13, CELIAC2, SMAD7, THEMIS, HLA-B, DUSP10, SLC11A2, HIF1A, DMRT1, CCR3, FCGR3A, INS,
IDDM3, GHRL, IL21-AS1, IFNG, RUNX3, ERBB2, IL6, MMEL1, TNFRSF14, IL18RAP, IBD5, GBGT1, IL1B, KAT5, HLA-DRB3, CD247, CD19, TBX1, HLA-DQB1, CCR2, SDC1, CXCL8, SOD1, RAG1, DEFB103B,
MYD88, HMGB1, ANKRD55, TNFSF15, PTPN2, PTPRK, PRKCD, GATA3, BEST1, IL15RA, NFKB1, CDKN2D, IL17A, TLR2, TAP2, CLEC10A, BAK1, IL22, SH2B3, TBC1D7, DLG5, PLEK, PIK3CG, FAS, ADGRL2,
TGM2, STAT6, HLA-DRB1, PSMB6, SERPINA1, IL5, TGFB1, ERAP2, EGF, IL15, LYZ, TOR1A, MMP12, FUT4, PON2, ISYNA1, MICA, MADD, GH1, KCNJ11, TICAM1, ARHGAP31, ICOSLG, IL23R, IL2RA,
ADAD1, IL10, MLN, YY1, PREP, ACAD8, CIITA, CPOX, SDS, SELE, CD28, PON3, CCN2, VIP, DMD, TLR4, LINC01193, CRB1, SCG2, HNRNPD, CDR3, ZMIZ1, TGFA, CTLA4, HFE,
DLEU1, MTHFR, VDR, ABCB6, ADCY7, CD38, CYP4F2, DPP4, PTPRC, OR10A4, AGA, TMEM187, PRF1, FRMD4B, EGFR, MMP3, IL18R1, IL5RA, IGFALS, GLI1, PRKCQ, TNFRSF1A, TGFB3, CCR9, PIK3CB,
IGF2, ZFP36L1, TRBV20OR9-2, MAGI2, ACACA, CTSB, HLA-DQA2, ARSD, INS-IGF2, HLA-DQA1, S100B, HLA-DPB1, UBASH3A, NLRP3, HLA-DQB2, PAEP, TFRC, ISCU, STAT1, PON1, NOS1, LURAP1L, TIMP1, STAT4, SMAD3,
PIK3CD, OLIG3, IL12A-AS1, TRA, VTCN1, MROH3P, TG, COX8A, TRIM69, TRD, PARD3, BACH2, GPR35, CD3E, HP, STAT3, SUOX, RGS1, FCGR2A, PTPN22, CLC, GTF2A1, LINC01934, NFKBIB, SRCAP,
NOS2, CNR2, LPP, CYP4F3, CCK, FUT2, HLA-C, CARINH, PPP1R12B, ELMO1, BLTP1, CARD9, CHMP2B, TNFAIP3, TGM6, CD80, CTNNB1, AD12, NT5E, REG1A, TRDJ1, IL2RB, MMP1, CR2, PDGFB,
ATXN2L, IL4, IL12B, CCR5, MBL2, TFF1, PUS10, IFNA1, CD1D, ULK3, MSH2, GNAO1, PLA2G4A, LURAP1L-AS1, CD48, TBC1D9, CD3G, UBL5, FOXP3, DCAF7, ETS1, F9, IL12A, ATXN2, COX5A,
HLA-DRB4, KLRC4-KLRK1, YDJC, ZNF335, LRRK2, KLRK1, KIR2DL5B, PIK3CA, SELL, IFNA13, ISG20, CFC1, NLRP1, LINC01250, IL12RB2, TNF, IL1A, APOB, FNBP1, DEFB1, ICOS, ABCB1, HSPD1, TNFRSF8, DLL1,
IL17C, NKAIN2, GRINA, HLA-A, NAPEPLD, SLC6A4, BCL2, IBD6, IL21, MLH1, GINS2, RBM45, MIF, IGF2-AS, HLA-G, MYO9B, CXCR3, CD209, MSH5, IL33, TAGAP, CDKN2A, CCL2, NFIA, FCGRT,
CD34, IL2, IL18, IL23A, TNFSF13, FAAH, ICAM1, IRF2, CD14, TFF3, APC

Gene list: Celiac Disease
